microRNA set: ZNF638
Species: Homo sapiens
Database: miEAA, miRTarBase mature

microRNAs (46):
- hsa-miR-1-3p
- hsa-miR-106b-3p
- hsa-miR-1236-3p
- hsa-miR-141-5p
- hsa-miR-16-5p
- hsa-miR-1827
- hsa-miR-216a-5p
- hsa-miR-2276-5p
- hsa-miR-2355-5p
- hsa-miR-27a-3p
- hsa-miR-302c-5p
- hsa-miR-30a-5p
- hsa-miR-3929
- hsa-miR-4287
- hsa-miR-4324
- hsa-miR-4469
- hsa-miR-4478
- hsa-miR-4649-3p
- hsa-miR-4685-3p
- hsa-miR-4713-5p
- hsa-miR-4722-5p
- hsa-miR-4768-3p
- hsa-miR-4795-3p
- hsa-miR-485-5p
- hsa-miR-6078
- hsa-miR-629-3p
- hsa-miR-642a-5p
- hsa-miR-665
- hsa-miR-6735-3p
- hsa-miR-6743-3p
- hsa-miR-6780a-3p
- hsa-miR-6793-3p
- hsa-miR-6808-5p
- hsa-miR-6867-3p
- hsa-miR-6870-3p
- hsa-miR-6878-3p
- hsa-miR-6881-3p
- hsa-miR-6884-5p
- hsa-miR-6892-3p
- hsa-miR-6893-5p
- hsa-miR-7111-3p
- hsa-miR-7113-3p
- hsa-miR-7160-5p
- hsa-miR-877-3p
- hsa-miR-940
- hsa-miR-942-5p
